microRNA set: V(D)J recombination (GO:0033151)
Species: Rattus norvegicus
Database: miEAA, GO Annotations indirect mature

microRNAs (1):
- rno-miR-141-3p
